# nuclear body

Organism: Homo sapiens
Source: Harmonizome dataset COMPARTMENTS Text-mining Protein Localization Evidence Scores
Set type: cellular component
Association: protein-cellular component associations from automated text-mining of biomedical literature
Measurement: association by text-mining

Extra-nucleolar nuclear domains usually visualized by confocal microscopy and fluorescent antibodies to specific proteins. (Gene Ontology, GO_0016604)

Genes (903):
PML, COIL, SP100, DAXX, SRSF2, CBS, TARBP2, REM2, SMN2, RARA, FBLL1, SMN1, CTSS, PSPC1, ATRX, TP53, SUMO2, SUMO3, HIPK2, DDX20, RNF4, USP7, CLK1, SP140, NPAT,
GEMIN4, ZBTB16, CREBBP, SRSF1, SENP1, PIAS4, NONO, CCNL1, CASP8AP2, LSM11, WRAP53, AIRE, HNRNPC, MAMLD1, MYCL, RNPS1, SCX, CD79A, KHDRBS1, HNRNPDL, NOP10, LSM10, CALCOCO2, BBOX1, MDM2,
ISG20, PNN, CCNL2, SUMO1, NXF1, CTSK, XPO1, STRAP, HINFP, TOPORS, CTSL, SNRPD2, MX1, H2AX, ERBB2, PHAX, PRKN, TERF1, RANGAP1, GEMIN5, MRE11, CTSB, TCERG1, USPL1, CTSH,
GEMIN6, CPSF2, ARID3A, MAPT, NHP2, ASF1A, CDK2, NUCLEOLIN, STX8, U2AF2, ABT1, SNU13, MORC3, REM1, BRCA1, RCOR1, CTLA4, N4BP1, HDAC9, TERT, SNRPD1, SLC6A4, ZPR1, ALKBH5, SART3,
UBE2I, IFNA1, BCL6, RPL34, ANKS1B, DHX15, CSTF2, FUS, PABPN1, PIAS1, ST3GAL1, PQBP1, MAGOHB, GEMIN7, MAGOH, TRIM27, TUG1, FRG1, SLBP, NSMCE2, GMIP, ST6GALNAC3, TDP2, PIAS3, RAD50,
TMBIM4, POLI, DKC1, CPSF6, CLK3, LCP2, CDK11A, CSTB, ACIN1, WBP4, PNISR, TARDBP, DDX1, EIF4E, KDM1A, HIPK1, ZNF638, PIAS2, MAML1, MAG, LGALS4, HNRNPU, ZBTB5, ZBTB8A, RNF38,
CSTA, SP110, YTHDC1, CDKL5, HNRNPA1, ATM, ATXN1, MAML2, CST3, GEMIN8, FAM50A, NSRP1, GEM, ZMYM6, TRA2B, PRPF6, B3GNT5, UBOX5, NOP58, SIRAL1, TAF9, ARIH1, HES3, LMNA, PRX,
GMNN, DYRK1A, ASB5, DUSP11, ELF4, HDAC4, CLPSL1, GARIN3, SCAF8, CCND3, LAT, RBM14, MPHOSPH10, ADARB2, JUN, RBM11, MLIP, BACH2, WRN, HDAC1, SF3A1, RAD51, TAF6, MVD, DCK,
LCN2, DDX47, ZNF496, BARD1, HIPK3, SRSF9, RBM4, WTAP, CTBP1, KIF9, H3-3A, H3-3B, SSX1, WBP11, NPB, PDAP1, TRIM28, RRAD, PRPF40A, FTO, RD3, NSFL1C, CCNT1, DAP, TPH2,
SMARCA4, SFPQ, LUZP4, SAP25, WDR20, SSX3, SSX5, PCNA, PAG1, TRIM24, NR3C1, PGM3, RB1, ATXN7, TRIM22, HBZ, CEACAM3, RPP38, ERVW-1, STAT2, RSRC1, EML1, EAF2, INTS4, ZCCHC12,
TFIP11, EEF1G, METTL14, TOP1, GPKOW, COBLL1, SRPK2, PSG9, JRK, SATB1, H3-7, ZMYM4, NOP56, UBE2M, ST8SIA1, BCLAF1, CDKN2A, H4C5, H4C1, H4C2, H4C4, H4C9, H4C3, H4C8, H4C11,
H4C12, H4C15, H4C14, H4C16, H4C6, H4C13, UBTF, CASP3, RNASE1, LUC7L2, SMARCA2, INO80B, EIF4A3, CPSF3, CLOCK, AFF2, HNRNPM, CELF3, TBP, CPSF1, BTG1, CREB1, SCNM1, CDK4, DDX19B,
SPOP, SIX3, SRPK1, APBB1, RBM23, LRRC8C, ZBED1, REXO4, RBM27, ESF1, DDA1, RBM28, ALB, FOXJ3, SAFB, ARK2N, AKAP8L, UBE2H, SRC, CTSF, PCBP3, CREB3, ZMYM2, FUT2, NUDT21,
CCNH, PRMT2, CXXC1, HDAC7, NCOA2, PFAS, LMNB1, INPPL1, CDKN1A, TCIM, RNF168, NOC3L, MUS81, BLNK, PSME3, CCND1, MAML3, PPM1G, CD276, PRMT1, SRSF3, ST8SIA4, NKAP, RRM1, CD86,
POP4, AKT1, HSPA4, C2CD4A, RAP2B, HNRNPK, NUMA1, HSPB1, SNUPN, SCIN, CKAP2, ZKSCAN7, RAB3IP, NCOR1, MANF, KAT5, SAR1A, WNT2, UBE2L3, FOS, LAT2, RP9, CDSN, HDAC5, C2CD4B,
RAD9A, XAGE1B, BTN1A1, PPIG, HIC1, ST6GALNAC5, MZF1, SKOR1, SMC5, PARN, ZC3H14, DHX9, CHEK1, CD4, KAT2B, RHEBL1, SNHG29, TPD52L2, DYRK1B, SETDB1, ZNF74, MAF, MYBBP1A, ANKRD12, ELL,
PCBP4, ESR1, KCNG1, ASPSCR1, LSM14A, TENT4B, GGNBP1, BCOR, DEK, SRRT, PATE1, IGH, PSKH1, PLCB1, RAB40AL, EFTUD2, AK5, TAPBPL, NBPF8, SF3A2, BAX, BRWD1, RAE1, CREB3L4, ETS1,
ST6GALNAC2, CACYBP, ATXN3, SIAH1, BCR, DDX6, STAT1, DAPK3, AKIP1, BTNL9, SRRM2, MEF2C, MBNL3, GPR148, ANXA10, ATF7IP, CSN1S1, SNW1, UBL5, CT47A9, GABRE, NFAT5, ARF3, SENP7, HRAS,
MAL, TOB1, NBPF10, ITGA2, DDX42, RAB1B, SNRPA, YWHAG, FBXW5, SSBP2, BCKDHB, RRM2, SSX4, SSX4B, TAF1A, PKNOX1, BLM, SYMPK, CDK9, SF3B4, SHQ1, HNRNPLL, GSK3A, CBX5, CALM2,
CALM3, TOP3A, CALM1, STAT3, RANBP2, SYK, ZMYM3, BCL11A, SLC37A2, PIP4K2A, WT1, PHF5A, TPGS2, LBR, NOTCH1, SF1, CABP1, CDK8, BLZF1, RBMY1F, CD80, IFNB1, THRAP3, CHERP, CCNA1,
SUMF2, SNIP1, POMC, AKAP8, RNMT, MAPK1, KLHL20, HELQ, RAC2, HIC2, SELENBP1, POLR2F, ZC3H13, SORBS1, IRF1, KMT5A, TENM2, NFYC, TRIM16, EWSR1, POLR2L, HTT, LSG1, HMBOX1, HSPA6,
SRD5A1, MYEF2, ARL6IP4, PCBP2, METTL3, RASD1, FGFR1, ABCF2, ARSH, RSPO1, TFPI, HLA-DMA, PHF1, RND1, PTEN, BTNL2, PSMD13, RBM5, MBNL2, RBM10, PNLIP, TBC1D1, PLAG1, MUSTN1, RBMY1J,
HEXIM1, BIRC3, NSMF, CTNNBL1, CYP2C19, CCNC, DAND5, TST, ATE1, POLN, RARS2, TAC4, CABP5, LRRC4C, CST2, PGS1, DDX3Y, NR4A3, DROSHA, CHN2, EPRS1, SERPINB3, DTX1, AFG2A, MBNL1,
ADAR, ZC3HAV1, ST8SIA6, SMC6, ADAM12, GOT1, RPL31, CSRP3, MEOX2, PSD, ZAN, TFEC, PPT2, CNGB1, CYP2C9, MOG, APEH, CD109, MEGF6, SDCBP2, EPHA4, RGL2, F10, AAAS, NFX1,
GOT2, ST3GAL4, AFF3, HYLS1, ADAM28, AQR, ZDHHC23, SPAG16, TSKU, TECR, CRYAB, ATP8A1, ST6GALNAC1, MARK4, DRD2, SON, CD48, ADAM8, DHX36, WARS1, CACTIN, ETFA, NOCT, HOXA1, ESRP1,
BLMH, AFDN, LST1, SETD1A, AKAP17A, POU2F1, MCL1, RBBP6, SAE1, IGLV3-9, IGHV5-51, CST4, NOLC1, CTSV, FANCB, RPP14, TPD52L1, SAP30L, MMP19, ZNF24, RSU1, SOCS1, NPRL3, CSK, SPTBN4,
OLFM4, SARNP, ZBTB14, ARHGEF11, SOX13, FBXO32, HOXD9, PROCR, RPP21, HTR1A, KNTC1, PA2G4, BRD4, STRBP, ODF1, DDX39A, MMP20, DCPS, NBN, BAK1, RAB9A, ZFHX3, PPP1R10, CTBP2, SETD1B,
SIGLEC10, PBX2, RARS1, THAP1, LCK, POU2F3, SF3B2, CHFR, CAND2, IFI16, SCN2A, IL4I1, ERH, SAP18, FANCL, P3H4, CAPN5, POLDIP3, JPT2, PIK3C2B, AMIGO2, RLIM, DYRK2, U2AF1, ADAM17,
HOXA9, DGKQ, LBX1, CD2BP2, CYCS, BNC1, AMBN, SH2D1A, PRMT6, RBMY1A1, TENM1, LSM1, CEACAM8, IFNGR1, CDR1, TOX, CTSZ, MBD1, NRAS, DRD4, CNOT7, CYP3A4, KAT6A, THOC5, PIGC,
TPP2, XRN2, PXDN, SALL4, SHB, CIZ1, CCNA2, DDX46, CDC34, WNT8B, SENP6, WDR82, HSPB7, ENAM, KLK4, RBFOX1, RANBP9, VRK2, H1-5, GP6, PHGDH, WDHD1, RER1, CENPC, LGALS2,
ELP1, SUPT6H, P4HTM, POLR2I, RPAIN, SKI, PLLP, LGR5, ZNF222, SART1, DNAJA2, DNTT, THOP1, KRAS, AK6, SERPINA2, H3C7, H3C11, H3C12, H3C2, H3C8, UNC93B1, H3C4, TNPO2, GUSB,
RAB23, MLC1, RBM15, TAX1BP1, CAPRIN1, NT5C, CLPB, SPIN1, LYN, AFF1, CRX, SYCN, EDC3, EIF3K, PSPH, AFF4, ZNF331, RAD51D, XRCC6, CTSD, SLC29A1, CYLD, RBBP5, DGKZ, ST6GAL1,
HLA-DPB1, MAP2K4, SERPINB1, PPP1CC, RFXANK, IGLV7-43, MXI1, MAEA, VPREB1, CTSC, TLR3, ITGAL, SMS, SLPI, EGR2, PPP2R5C, ABCA7, KCNK6, POLR1A, CDK19, CYP2A6, AKR7A2, SRSF5, NR4A1, ILF3,
RNF31, RAD17, HES6, PPIB, GADD45A, MOGS, SMPD1, CCN1, MAPK8, PIM1, CBX8, HLA-A, DEAF1, RGS12, USP2, MDM4, FCGR2A, CD2, CIAPIN1, RBX1, FRY, RGPD3, PTPA, ADA, LPL,
NDRG1, VAV1, H3C6, H3C3, H3C10, NCOR2, IFI30, PRPF3, PRKCD, CNOT8, CRADD, PPP1CA, DDX24, CYP2D7, TADA3, GATA6, EDNRB, MIR221, XRN1, KAT7, PRRC2A, UBE3A, SENP3, FMR1, ZFX,
CUL3, GRB2, MARS1, RGPD1, PCBP1, PLCG1, FOSB, HSD11B1, GNAS, CDK7, PRPF8, CYP2D6, CCNG2, BAIAP2, RPS7, TCHH, CD1E, PSIP1, TJP2, NES, NPM1, PABPC1, HEXB, H3C1, UBP1,
MSL3, FGD1, CD58
